Organism: Candida albicans SC5314
Source: Candida Genome Database phenotype annotations

Genes whose perturbation gives this phenotype (1):
- RFX2 (Rfx2p): null, homozygous diploid, classical genetics PMID:19252121

Phenotype: resistance to chemicals: normal (bleomycin)
Parent terms: is a resistance to chemicals: normal
